# bang sensitive

Organism: Drosophila melanogaster
Source: FlyBase phenotype annotations (phenotypic class, or the anatomical structure affected)
Aspect: phenotypic class

A phenotype exhibited following mechanical shock and consisting of a brief period of intense, uncoordinated motor activity (legs and wings flailing, abdomen coiling) followed by a prolonged period of paralysis.

Genes whose perturbation gives this phenotype (50):
- YME1L (YME1 like ATPase): YME1L<del> (progressive) PMID:26160069
- E(sda)A: E(sda)A<A> PMID:12454073
- rapid-exhaustion (rapid exhaustion): rapid-exhaustion<ts> PMID:17246331
- jus (julius seizure): jus<iso7.8> (adult stage, heat sensitive) PMID:34544836; jus<unspecified> (semidominant) PMID:12454073; jus<f04904> PMID:28082408; 10 more
- levy (levy): levy<1> PMID:24293544; levy<1> PMID:17435251
- zyd (zydeco): zyd<1> PMID:23325253
- Tpi (Triose phosphate isomerase): Tpi<sgk-1> PMID:16980388; Tpi<sgk-1> PMID:20727972; Tpi<sgk-1> PMID:18458110; 5 more
- eas (easily shocked): eas<2> PMID:26341658; eas<2> PMID:21115970; eas<2> PMID:23345237; 11 more
- Aprt (Adenine phosphoribosyltransferase): Aprt<5> PMID:38700995
- cac (cacophony): cac<TS2> PMID:12242229
- CG8176 (uncharacterized protein): Sgip1<KO-WS> (adult stage) PMID:39332416
- Atpalpha (Na pump alpha subunit): Atpα<2206> PMID:8110464; Atpα<2206> PMID:12598616; Atpα<QAH> PMID:31578524; 26 more
- mtd (mustard): mtd<MI02920-TG4.0> PMID:31785787
- porin (porin): porin<EY02333> PMID:20110367; porin<Rev8> PMID:20110367
- E(sda)D: E(sda)D<D> PMID:12454073
- stnA (stoned A): stnA<1> PMID:3104567; stnA<15> PMID:3104567; stnA<6> PMID:3104567
- sesB (stress-sensitive B): sesB<1> PMID:22851652; sesB<1> PMID:16421301; sesB<1> PMID:24812436
- sesA (stress-sensitive A): sesA<1>
- E(sda)F: E(sda)F<F> PMID:12454073
- Tango14 (Transport and Golgi organization 14): Tango14<W276C> (adult stage, dominant) PMID:38520610
- beta4GalNAcTA (beta1,4-N-acetylgalactosaminyltransferase A): β4GalNAcTA<4.1> PMID:15563714
- nac (neuronally altered carbohydrate): Gfr<1> (heat sensitive) PMID:2463162
- CCDC151 (Coiled-coil domain containing protein 151): CCDC151<KK102876> PMID:24067530
- atl (atlastin): atl<1> PMID:17030474
- tko (technical knockout): tko<25t> PMID:25147191; tko<25t> PMID:22851652; tko<25t> PMID:19616644; 6 more
- mt:ATPase6 (mitochondrial ATPase subunit 6): mt:ATPase6<1> (progressive) PMID:21991365; mt:ATPase6<1> PMID:16421301
- Syn (Synapsin): Syn<97> PMID:24312498
- sra (sarah): sra<1> PMID:16222229
- pk (prickle): pk<sple-1> (dominant) PMID:25763846; pk<sple-1> (dominant) PMID:25024231; pk<sple-4> (dominant) PMID:25024231; 1 more
- Nup188 (Nucleoporin 188kDa): Nup188<10B> PMID:32275884
- Srrm234 (Serine-arginine repetitive matrix 2/3/4): Srrm234<eMIC-> (recessive) PMID:35089784
- dila (dilatory): dila<81> (recessive) PMID:21750193
- jbug (jitterbug): jbug<1>
- mt:ND2 (mitochondrial NADH-ubiquinone oxidoreductase chain 2): mt:ND2<del1> (progressive) PMID:25085991
- scat (scattered): scat<Δ244> (female) PMID:34712272; scat<Δ312> (female) PMID:34712272
- para (paralytic): para<bss1> PMID:26341658; para<bss1> PMID:12486202; para<bss1> PMID:7932299; 9 more
- kcc (kazachoc): kcc<DHS1> (recessive) PMID:16943550; kcc<ML1> (recessive) PMID:16943550; kcc<DHS1> PMID:23345237; 2 more
- Sod2 (Superoxide dismutase 2 (Mn)): Sod2<bwd> (recessive) PMID:22950046
- cpo (couch potato): cpo<unspecified> PMID:15687283
- SiaT (Sialyltransferase): Siat<S23> PMID:20445073
- comt (comatose): comt<1> PMID:12242229
- stai (stathmin): stai<B200> (dominant) PMID:23840848; stai<rdtp> (dominant) PMID:23840848
- bas (bang-sensitive): bas<1> PMID:7643221; bas<1> PMID:12486202; bas<1> PMID:7932299; 1 more
- iPLA2-VIA (calcium-independent phospholipase A2 VIA): iPLA2-VIA<null> PMID:31548400; iPLA2-VIA<Δ192> PMID:29909971; iPLA2-VIA<Δ174> PMID:29909971
- kdn (knockdown): Cs1<PC64> PMID:16648587; Cs1<PC64> PMID:7643221; Cs1<PC64> PMID:17246073
- Spg7 (Paraplegin): Spg7<del> PMID:29467464
- Ttc19 (Tetratricopeptide repeat domain 19): Ttc19<f05160> PMID:21278747
- E(z) (Enhancer of zeste): E(z)<A691G.αTub84B.EGFP> PMID:37314226
- E(sda)O: E(sda)O<O> PMID:12454073
- sesG (stress-sensitive G): sesG<1>

Identifier: FBcv:0000391
Parent terms: is a paralytic
